Organism: Homo sapiens
Source: Harmonizome dataset GO Biological Process Annotations 2023
Set type: biological process
Association: gene-biological process associations from curated gene annotations
Measurement: association by literature curation

Genes (9):
- FUT4 (fucosyltransferase 4)
- FUT9 (fucosyltransferase 9)
- FUT5 (fucosyltransferase 5)
- FUT6 (fucosyltransferase 6)
- FUT2 (fucosyltransferase 2 (H blood group))
- FUT8 (fucosyltransferase 8)
- FUT7 (fucosyltransferase 7)
- FUT1 (fucosyltransferase 1 (H blood group))
- POFUT3 (protein O-fucosyltransferase 3)

Set: L-fucose catabolic process
The chemical reactions and pathways resulting in the breakdown of L-fucose (6-deoxy-Lgalactose). (Gene Ontology, GO_0042355)
Link: http://amigo.geneontology.org/amigo/term/GO_0042355
